Exhausted CD4+ T cell, Brain, Glioblastoma
Mus musculus, CellMarker 2.0

Cell Ontology: CL:0000624
Papers: Immune phenotyping of diverse syngeneic murine brain tumors identifies immunologically distinct types. Nature communications 2020 (PMID 32764562)
Tissue: Brain
Condition: Glioblastoma

Marker genes (4):
- Cd4 (CD4 antigen): experiment (PMID 32764562)
- Cd3e (CD3 antigen, epsilon polypeptide): reported as CD3; experiment (PMID 32764562)
- Havcr2 (hepatitis A virus cellular receptor 2): reported as Tim3; experiment (PMID 32764562)
- Lag3 (lymphocyte-activation gene 3): experiment (PMID 32764562)
